# negative regulation of lung blood pressure (GO:0061767)

Organism: Mus musculus
Source: miEAA, GO Annotations indirect mature

microRNAs (9):
mmu-miR-324-3p, mmu-miR-27a-3p, mmu-miR-23b-5p, mmu-miR-24-3p, mmu-miR-23b-3p, mmu-miR-27b-3p, mmu-miR-7b-5p, mmu-miR-140-5p, mmu-miR-136-5p
